Disease: CORNEAL DYSTROPHY, PUNCTIFORM AND POLYCHROMATIC PRE-DESCEMET
Species: Homo sapiens
Database: Rat Genome Database disease ontology annotations
Description: This disease is characterized by the presence of tiny round multicolored opacities in the posterior stroma of the cornea, immediately anterior to the Descemet membrane.
Identifier: DOID:9003361
Synonyms: PPPCD; punctiform and polychromatic pre-Descemet corneal dystrophy
Parent terms: is a corneal endothelial dystrophy
Evidence codes: IAGP association of genotype and phenotype

Genes annotated directly (1):
- PRDX3 (peroxiredoxin 3): IAGP from ClinVar; IAGP from OMIM
